# TEAD4 (TEA domain transcription factor 4) (part 5 of 8)

Organism: Homo sapiens
Source: GTRD 20.06
Method: at least one ChIP-seq meta-cluster of the factor in the promoter, -1000 to +100 bp from the transcription start site

Bound genes, continued:
GLB1L3, GLCCI1, GLCE, GLDC, GLDN, GLE1, GLG1, GLI1, GLI2, GLI3, GLI4, GLIDR, GLIPR1L1, GLIPR1L2, GLIPR2, GLIS2, GLIS2-AS1, GLIS3, GLIS3-AS1, GLMP, GLO1, GLOD4, GLP2R, GLRA1, GLRA2,
GLRA3, GLRB, GLRX, GLRX2, GLRX3, GLRX5, GLS, GLS2, GLT8D1, GLT8D2, GLTC1, GLTP, GLTPD2, GLUD1, GLUD1P2, GLUD1P3, GLUL, GLYATL1, GLYATL1-AS1, GLYATL2, GLYATL3, GLYCTK, GLYR1, GM2A, GMCL1,
GMDS, GMDS-DT, GMEB2, GMFB, GMIP, GMNC, GMNN, GMPPA, GMPPB, GMPR2, GMPS, GMPSP1, GNA11, GNA12, GNA13, GNA14-AS1, GNA15-DT, GNAI1, GNAI2, GNAI3, GNAL, GNAO1, GNAO1-DT, GNAQ, GNAS,
GNAT2, GNAZ, GNB1, GNB1-DT, GNB1L, GNB2, GNB3, GNB4, GNB5, GNE, GNG10, GNG12, GNG12-AS1, GNG2, GNG3, GNG4, GNG5, GNL1, GNL3, GNL3L, GNMT, GNPAT, GNPDA1, GNPDA2, GNPNAT1,
GNPTAB, GNPTG, GNRH1, GNRHR2, GNS, GOLGA1, GOLGA2, GOLGA2P11, GOLGA2P5, GOLGA3, GOLGA4-AS1, GOLGA5, GOLGA7, GOLGA7B, GOLGA7B-DT, GOLGA8A, GOLGA8B, GOLGB1, GOLIM4, GOLM1, GOLM2, GOLPH3, GOLPH3L, GOLT1A, GOLT1B,
GON4L, GON7, GOPC, GORAB, GORAB-AS1, GORASP1, GORASP2, GOSR1, GOSR2, GOT1, GOT1-DT, GOT1L1, GOT2, GOT2P3, GP1BB, GP6, GPA33, GPAA1, GPALPP1, GPAM, GPANK1, GPAT3, GPAT4, GPATCH11, GPATCH2,
GPATCH3, GPATCH4, GPATCH8, GPBP1, GPBP1L1, GPC1, GPC2, GPC4, GPC5, GPC5-AS1, GPC6, GPCPD1, GPD1L, GPD2, GPER1, GPHA2, GPHN, GPHRA, GPHRB, GPI, GPKOW, GPLD1, GPM6A, GPN1, GPN3,
GPNMB, GPR107, GPR108, GPR137, GPR137B, GPR137C, GPR143, GPR146, GPR150, GPR153, GPR155, GPR156, GPR157, GPR158, GPR160, GPR161, GPR162, GPR17, GPR176, GPR176-DT, GPR180, GPR19, GPR199P, GPR27, GPR3,
GPR35, GPR37, GPR37L1, GPR39, GPR4, GPR50-AS1, GPR55, GPR6, GPR63, GPR68, GPR85, GPR87, GPRASP1, GPRC5A, GPRC5B, GPRC5C, GPRC5D-AS1, GPRIN1, GPRIN2, GPS1, GPS2, GPS2P2, GPSM1, GPSM2, GPSM3,
GPT, GPT2, GPX1, GPX4, GPX5, GPX7, GPX8, GRAMD1A, GRAMD1B, GRAMD1C, GRAMD2A, GRAMD2B, GRAMD4, GRAP2, GRASLND, GRB10, GRB2, GRB7, GREB1, GREB1L, GREB1L-DT, GREM1, GREM1-AS1, GRHL1, GRHL2,
GRHL2-DT, GRHL3, GRHPR, GRIA1, GRIA2, GRIA4, GRID1-AS2, GRID2, GRID2IP, GRIFIN, GRIK1-AS3, GRIK4, GRIN1, GRIN2A, GRIN3A, GRINA, GRIP1, GRIPAP1, GRK2, GRK3, GRK3-AS1, GRK4, GRK5, GRK6, GRM1,
GRM2, GRM3, GRM4, GRM5, GRM7-AS3, GRM8, GRN, GRPEL1, GRPEL2, GRPR, GRSF1, GRTP1, GRWD1, GS1-24F4.2, GS1-278J22.2, GSAP, GSC, GSDMA, GSDMB, GSDMC, GSDMD, GSDME, GSE1, GSE1-AS1, GSK3A,
GSK3B-DT, GSKIP, GSN, GSPT1, GSPT2, GSR, GSTA1, GSTA2, GSTA3, GSTA4, GSTA5, GSTCD, GSTM4, GSTO1, GSTO3P, GSTP1, GSTZ1, GSX1, GSX2, GTF2A1, GTF2A2, GTF2B, GTF2E2, GTF2F1, GTF2F2,
GTF2H1, GTF2H2C, GTF2H3, GTF2H4, GTF2H5, GTF2I, GTF2IP12, GTF2IP9, GTF2IRD1, GTF2IRD1P1, GTF3A, GTF3C1, GTF3C2, GTF3C2-AS2, GTF3C3, GTF3C4, GTF3C5, GTF3C6, GTPBP1, GTPBP2, GTPBP3, GTPBP4, GTPBP6, GTPBP8, GTSE1-DT,
GUCA2A, GUCA2B, GUCD1, GUCY1A1, GUCY1A2, GUCY1B2, GUCY2GP, GUK1, GULP1, GUSB, GUSBP1, GUSBP11, GUSBP2, GUSBP5, GVINP1, GVINP2, GVQW3, GXYLT1, GXYLT2, GYG1, GYPA, GYPB, GYPC, GYPE, GYS1,
GZF1, H1-0, H1-10, H1-2, H1-3, H1-4, H1-5, H1-9P, H2AC10P, H2AC11, H2AC12, H2AC13, H2AC15, H2AC16, H2AC17, H2AC20, H2AC21, H2AC25, H2AC4, H2AC6, H2AC7, H2AC8, H2AJ, H2AX, H2AZ1,
H2AZ2, H2AZ2-DT, H2BC10, H2BC11, H2BC12, H2BC15, H2BC17, H2BC18, H2BC20P, H2BC21, H2BC26, H2BC3, H2BC4, H2BC5, H2BC6, H2BC7, H2BC8, H2BC9, H3-3A, H3-3B, H3C1, H3C10, H3C11, H3C12, H3C6,
H3C8, H3C9P, H3P1, H3P15, H3P41, H3P43, H3P9, H4C1, H4C11, H4C12, H4C13, H4C16, H4C2, H4C3, H4C4, H4C5, H4C6, H4C8, H6PD, HAAO, HABP2, HABP4, HACD1, HACD2, HACD3,
HACE1, HACL2, HADH, HADHA, HADHB, HAGH, HAGHL, HAGLR, HAL, HAMP, HAND2, HAND2-AS1, HAO1, HAP1, HAPLN1, HAPSTR1, HAR1B, HARBI1, HARS1, HARS2, HAS1, HAS2, HAS2-AS1, HAS3, HASPIN,
HAT1, HAUS1, HAUS2, HAUS3, HAUS4, HAUS5, HAUS5-DT, HAUS6, HAUS7, HAUS8, HAVCR1, HAVCR2, HAX1, HBA1, HBD, HBE1, HBEGF, HBG2, HBP1, HBS1L, HCCS-DT, HCFC1, HCFC1-AS1, HCFC1R1, HCFC2,
HCG15, HCG18, HCG20, HCG25, HCG27, HCG9, HCN1, HCN3, HCN4, HCP5, HCRTR1, HCRTR2, HCST, HDAC1, HDAC10, HDAC11, HDAC11-AS1, HDAC2, HDAC3, HDAC4, HDAC4-AS1, HDAC5, HDAC6, HDAC7, HDAC8,
HDAC9, HDC, HDDC2, HDDC3, HDGF, HDGFL2, HDGFL3, HDHD2, HDHD3, HDHD5, HDHD5-AS1, HDIP1, HDLBP, HEATR1, HEATR3, HEATR4, HEATR5A, HEATR5A-DT, HEATR5B, HEATR6, HEBP2, HECTD1, HECTD2, HECTD3, HECTD4,
HECW1, HECW2, HECW2-AS1, HEG1, HEIH, HELB, HELLS, HELQ, HELZ, HELZ2, HEMGN, HEMK1, HEMK2, HENMT1, HEPACAM2, HEPH, HEPHL1, HERC1, HERC3, HERC4, HERC5, HERC6, HERPUD1, HERPUD2, HERPUD2-AS1,
HES1, HES4, HESX1, HEXA, HEXA-AS1, HEXB, HEXD, HEXIM1, HEXIM2, HEXIM2-AS2, HEY1, HEY2, HEY2-AS1, HEYL, HGD, HGFAC, HGH1, HGS, HGSNAT, HHAT, HHATL, HHEX, HHIP, HIBADH, HIBCH,
HIC1, HID1, HIF1A, HIF1A-AS3, HIF1AN, HIF3A, HIGD1A, HIGD2B, HIKESHI, HILPDA, HILPDA-AS1, HINFP, HINT1, HINT2, HINT3, HIP1, HIP1R, HIPK1, HIPK1-AS1, HIPK2, HIPK3, HIRA, HIRIP3, HISLA, HIST1H3B,
HIVEP1, HIVEP2, HIVEP3, HJURP, HJV, HK1, HK2, HK2-DT, HK3, HKDC1, HLA-A, HLA-DMA, HLA-DOA, HLA-DPA1, HLA-DPB1, HLA-DQA1, HLA-DRB1, HLA-DRB6, HLA-E, HLA-F, HLA-F-AS1, HLA-V, HLCS, HLCS-AS1, HLF,
HLTF, HLTF-AS1, HM13, HM13-AS1, HM13-IT1, HMBOX1, HMBS, HMCES, HMCN1, HMG20A, HMG20B, HMGA1, HMGA2, HMGA2-AS1, HMGB1, HMGB1P23, HMGB1P32, HMGB1P50, HMGB1P7, HMGB2, HMGB3, HMGB3P22, HMGB3P29, HMGCL, HMGCLL1,
HMGCR, HMGCS1, HMGN1, HMGN1P32, HMGN1P33, HMGN2, HMGN3, HMGN3-AS1, HMGN4, HMGN5, HMGXB3, HMGXB4, HMMR, HMOX1, HMOX2, HMX3, HNF1A, HNF1A-AS1, HNF4A, HNF4A-AS1, HNF4G, HNMT, HNRNPA0, HNRNPA1, HNRNPA1P45,
HNRNPA2B1, HNRNPA3, HNRNPA3P11, HNRNPA3P8, HNRNPAB, HNRNPC, HNRNPCP10, HNRNPD, HNRNPDL, HNRNPF, HNRNPH1, HNRNPH2, HNRNPH3, HNRNPK, HNRNPKP3, HNRNPL, HNRNPLL, HNRNPM, HNRNPR, HNRNPU, HNRNPUL1, HNRNPUL2, HNRNPUL2-BSCL2, HOATZ, HOGA1,
HOMER1, HOMER2, HOMER3, HOMEZ, HOOK2, HOOK3, HOPX, HOTAIR, HOTAIRM1, HOXA-AS3, HOXA1, HOXA10, HOXA10-HOXA9, HOXA2, HOXA3, HOXA5, HOXA6, HOXA7, HOXA9, HOXB-AS1, HOXB-AS3, HOXB2, HOXB3, HOXB6, HOXB7,
HOXB8, HOXB9, HOXC-AS1, HOXC10, HOXC13, HOXC13-AS, HOXC4, HOXC5, HOXC6, HOXC8, HOXC9, HOXD1, HOXD11, HOXD13, HOXD3, HOXD8, HOXD9, HP1BP3, HPCA, HPCAL1, HPD, HPDL, HPF1, HPN, HPRT1,
HPS1, HPS3, HPS4, HPS5, HPS6, HPSE, HPX, HR, HRAS, HRAT17, HRC, HRCT1, HRG, HRH1, HRH3, HRK, HROB, HS1BP3, HS1BP3-IT1, HS3ST1, HS3ST2, HS3ST3B1, HS3ST5, HS6ST1, HS6ST2,
HS6ST3, HSBP1, HSBP1L1, HSCB, HSD11B1-AS1, HSD11B1L, HSD17B1, HSD17B1-AS1, HSD17B10, HSD17B11, HSD17B12, HSD17B14, HSD17B1P1, HSD17B2, HSD17B3, HSD17B3-AS1, HSD17B4, HSD17B6, HSD17B7, HSD17B7P2, HSD17B8, HSD3B7, HSD3BP2, HSD52, HSDL1,
HSDL2, HSF1, HSF2BP, HSF4, HSF5, HSH2D, HSP90AA1, HSP90AB1, HSP90B1, HSPA12A, HSPA13, HSPA14, HSPA1A, HSPA1B, HSPA1L, HSPA2, HSPA2-AS1, HSPA4, HSPA4L, HSPA5, HSPA5-DT, HSPA6, HSPA8, HSPA9, HSPB1,
HSPB2, HSPB2-C11orf52, HSPB6, HSPB7, HSPB8, HSPB9, HSPBAP1, HSPBP1, HSPD1, HSPD1P12, HSPE1, HSPE1-MOB4, HSPG2, HSPH1, HTATIP2, HTATSF1, HTD2, HTR1A, HTR1B, HTR1D, HTR1F, HTR3B, HTR3E, HTR4, HTR5A,
HTR7P1, HTRA2, HTT-AS, HUS1, HYAL1, HYAL2, HYAL3, HYAL4, HYCC1, HYCC2, HYDIN, HYI, HYI-AS1, HYKK, HYLS1, HYMAI, HYOU1, HYPK, IAH1, IARS1, IARS2, IBA57, IBA57-DT, IBTK, ICA1,
ICA1L, ICAM1, ICAM2, ICAM3, ICAM4-AS1, ICAM5, ICE1, ICE2, ICMT, ICMT-DT, ID1, ID2, ID2-AS1, ID3, ID4, IDE, IDH1, IDH1-AS1, IDH2, IDH3A, IDH3B, IDH3G, IDI1, IDNK, IDO2,
IDUA, IER2, IER3, IER3IP1, IER5, IER5L, IFFO1, IFFO2, IFI16, IFI27, IFI27L1, IFI27L2, IFI30, IFI35, IFI44, IFI44L, IFI6, IFIT1, IFIT2, IFIT3, IFITM2, IFITM3, IFNAR1, IFNAR2, IFNGR1,
IFNK, IFNL4P1, IFNLR1, IFRD1, IFRD2, IFT122, IFT140, IFT172, IFT20, IFT22, IFT25, IFT38, IFT43, IFT46, IFT52, IFT54, IFT56, IFT57, IFT70A, IFT70B, IFT74, IFT74-AS1, IFT80, IFT81, IFT88,
IFTAP, IGBP1C, IGDCC3, IGDCC4, IGF1, IGF1R, IGF2, IGF2BP1, IGF2BP2, IGF2BP2-AS1, IGF2BP3, IGF2R, IGFALS, IGFBP3, IGFBP4, IGFBP5, IGFBP6, IGFBP7, IGFL2, IGFL2-AS1, IGFL4, IGFLR1, IGHD5-12, IGHMBP2, IGHV3-30-2,
IGHV3-50, IGHV6-1, IGHVII-30-1, IGHVIII-13-1, IGKC, IGKV6D-41, IGLV1-36, IGLV1-40, IGLV1-47, IGLV1-51, IGLV11-55, IGLV6-57, IGLV9-49, IGLVV-66, IGSF1, IGSF10, IGSF11, IGSF11-AS1, IGSF23, IGSF3, IGSF5, IGSF6, IGSF8, IGSF9, IGSF9B,
IK, IKBIP, IKBKB, IKBKB-DT, IKBKE, IKBKG, IKZF1, IKZF2, IKZF3, IKZF4, IKZF5, IL10RA, IL10RB, IL11, IL11RA, IL12A, IL12A-AS1, IL12B, IL12RB2, IL13, IL13RA1, IL15, IL15RA, IL16, IL17A,
IL17B, IL17C, IL17D, IL17RA, IL17RB, IL17RD, IL17RE, IL17REL, IL18, IL18R1, IL18RAP, IL19, IL1A, IL1B, IL1R1, IL1R2, IL1RAP, IL1RN, IL20, IL20RB, IL21R, IL22RA1, IL23A, IL23R, IL31RA,
IL32, IL34, IL36RN, IL40, IL4I1, IL4R, IL5, IL5RA, IL6, IL6-AS1, IL6R, IL6ST, IL6ST-DT, IL7, IL7R, IL9, IL9R, ILF2, ILF3, ILF3-DT, ILK, ILKAP, ILRUN, IMMP1L, IMMP2L,
IMMT, IMP3, IMP4, IMPA1, IMPA2, IMPACT, IMPDH1, IMPDH2, IMPG1, INAFM1, INAVA, INCA1, INCENP, INF2, ING1, ING2, ING2-DT, ING3, ING4, ING5, INHA, INHBA, INHBE, INKA1, INKA2,
INKA2-AS1, INMT, INMT-MINDY4, INO80, INO80B, INO80B-WBP1, INO80C, INO80E, INPP1, INPP4A, INPP4B, INPP5A, INPP5B, INPP5D, INPP5F, INPP5K, INPPL1, INSIG1, INSIG2, INSL6, INSM1, INSR, INSYN1, INTS1, INTS10,
INTS11, INTS12, INTS13, INTS14, INTS15, INTS2, INTS3, INTS4, INTS5, INTS6, INTS6-AS1, INTS6L, INTS6L-AS1, INTS7, INTS8, INTS9, INTU, INVS, IP6K1, IP6K2, IPMK, IPO11, IPO13, IPO4, IPO5,
IPO7, IPO8, IPPK, IQANK1, IQCB1, IQCC, IQCE, IQCF5, IQCH, IQCH-AS1, IQCK, IQCN, IQGAP1, IQGAP2, IQSEC1, IQSEC3P3, IRAG1, IRAG1-AS1, IRAG2, IRAK1, IRAK1BP1, IRAK2, IRAK4, IREB2, IRF1,
IRF2, IRF2-DT, IRF2BP1, IRF2BP2, IRF2BPL, IRF3, IRF4, IRF6, IRF7, IRF8, IRF9, IRGQ, IRS1, IRS2, IRX2, IRX4, IRX5, IRX6, ISCA1, ISCA2, ISCU, ISG15, ISG20, ISG20L2, ISL1,
ISL1-DT, ISL2, ISLR2, ISM1, ISM2, ISOC1, ISOC2, IST1, ISX, ISY1, ISY1-RAB43, ISYNA1, ITCH, ITFG1, ITFG2-AS1, ITGA1, ITGA10, ITGA11, ITGA2, ITGA2B, ITGA3, ITGA4, ITGA5, ITGA6, ITGA7,
ITGA8, ITGA9, ITGA9-AS1, ITGAE, ITGAL, ITGAM, ITGAV, ITGB1, ITGB1-DT, ITGB1BP1, ITGB2, ITGB3, ITGB3BP, ITGB4, ITGB5, ITGB6, ITGB7, ITGB8, ITGBL1, ITIH1, ITIH2, ITIH4, ITIH5, ITK, ITLN2,
ITM2A, ITM2B, ITM2BP1, ITM2C, ITPK1, ITPK1-AS1, ITPKA, ITPKB, ITPKC, ITPR1, ITPR1-DT, ITPR2, ITPR3, ITPRID1, ITPRID2, ITPRIP, ITPRIPL2, ITSN1, ITSN2, IVD, IVL, IVNS1ABP, IWS1, IYD, IZUMO4,
JADE1, JADE2, JAG1, JAG2, JAGN1, JAK1, JAK2, JAKMIP1, JAKMIP1-DT, JAKMIP2, JAKMIP2-AS1, JAM3, JARID2, JARID2-AS1, JAZF1, JCAD, JDP2, JKAMP, JMJD1C, JMJD1C-AS1, JMJD4, JMJD6, JMJD7, JMJD7-PLA2G4B, JMJD8,
JMY, JOSD1, JOSD2, JPH1, JPH2, JPT1, JPT2, JPX, JRK, JRKL, JSRP1, JTB, JTB-DT, JUN, JUNB, JUND, JUP, KALRN, KANK1, KANK2, KANK3, KANK4, KANSL1, KANSL1-AS1, KANSL1L,
KANSL2, KANSL3, KARS1, KARS1P2, KASH5, KAT14, KAT2A, KAT2B, KAT5, KAT6A, KAT6B, KAT7, KAT8, KATNA1, KATNAL1, KATNAL2, KATNB1, KATNBL1, KATNBL1P5, KATNIP, KAZALD1, KAZALD1-DT, KAZN, KBTBD11-OT1, KBTBD2,
KBTBD3, KBTBD4, KBTBD6, KBTBD6-DT, KBTBD7, KBTBD8, KC877392.1, KCMF1, KCNA1, KCNA2, KCNA4, KCNA6, KCNA6-AS1, KCNAB1, KCNAB2, KCNB1, KCNB2, KCNC1, KCNC2, KCNC3, KCNC4, KCNC4-DT, KCND1, KCND2, KCND3-AS1,
KCNE3, KCNE5, KCNF1, KCNG1, KCNG3, KCNH1, KCNH2, KCNH4, KCNH5, KCNH6, KCNIP1, KCNIP1-AS1, KCNIP2, KCNIP2-AS1, KCNIP3, KCNIP4, KCNJ11, KCNJ13, KCNJ2, KCNJ3, KCNJ4, KCNJ5, KCNJ5-AS1, KCNJ8, KCNK1,
KCNK12, KCNK13, KCNK15, KCNK2, KCNK3, KCNK5, KCNK6, KCNMA1, KCNMB2, KCNMB4, KCNN1, KCNN2, KCNN3, KCNN4, KCNQ1, KCNQ1OT1, KCNQ2, KCNQ3, KCNQ4, KCNQ5, KCNQ5-IT1, KCNRG, KCNS1, KCNS2, KCNS3,
KCNT2, KCNV1, KCP, KCTD1, KCTD10, KCTD11, KCTD12, KCTD13, KCTD14, KCTD15, KCTD16, KCTD17, KCTD18, KCTD19, KCTD2, KCTD20, KCTD21, KCTD21-AS1, KCTD3, KCTD4, KCTD5, KCTD6, KCTD7, KCTD8, KCTD9,
KDELR1, KDELR2, KDELR3, KDF1, KDM1A, KDM1B, KDM2A, KDM2B, KDM3A, KDM3B, KDM4B, KDM4C, KDM4D, KDM5A, KDM5B, KDM5C, KDM6A, KDM7A, KDM7A-DT, KDM8, KDR, KDSR, KDSR-DT, KEAP1, KEL,
KF459542.1, KHDC1, KHDC1-AS1, KHDC4, KHDRBS1, KHDRBS2, KHK, KHNYN, KHSRP, KIAA0232, KIAA0319, KIAA0319L, KIAA0513, KIAA0586, KIAA0753, KIAA0825, KIAA0930, KIAA1143, KIAA1191, KIAA1217, KIAA1328, KIAA1549, KIAA1586, KIAA1614, KIAA1671,
KIAA1755, KIAA1958, KIAA2012, KIAA2013, KICS2, KIDINS220, KIF11, KIF12, KIF13A, KIF13B, KIF14, KIF15, KIF16B, KIF17, KIF18A, KIF18B, KIF19, KIF1A, KIF1B, KIF1C, KIF20A, KIF20B, KIF21A, KIF22, KIF23,
KIF23-AS1, KIF25, KIF26A, KIF26B, KIF26B-AS1, KIF27, KIF2A, KIF2C, KIF3A, KIF3B, KIF3C, KIF5B, KIF5C, KIF6, KIF9, KIFAP3, KIFBP, KIFC1, KIFC2, KIFC3, KIN, KIRREL2, KIRREL3, KIRREL3-AS3, KIT,
KITLG, KIZ, KLB, KLC1, KLC2, KLC4, KLF1, KLF10, KLF11, KLF13, KLF14, KLF15, KLF17P2, KLF2, KLF2-DT, KLF3, KLF4, KLF5, KLF6, KLF7, KLHDC1, KLHDC10, KLHDC2, KLHDC3, KLHDC4,
KLHDC7A, KLHDC8A, KLHDC8B, KLHDC9, KLHL1, KLHL11, KLHL12, KLHL14, KLHL15, KLHL17, KLHL18, KLHL2, KLHL20, KLHL21, KLHL22, KLHL24, KLHL25, KLHL25P1, KLHL26, KLHL27, KLHL28, KLHL29, KLHL3, KLHL32, KLHL35,
KLHL36, KLHL38, KLHL4, KLHL41, KLHL42, KLHL5, KLHL6, KLHL6-AS1, KLHL7, KLHL8, KLHL9, KLK1, KLK10, KLK13, KLK2, KLK5, KLK6, KLK7, KLK8, KLKB1, KLKP1, KLLN, KLRC2, KLRD1, KLRG1,
KLRG2, KLRK1, KLRK1-AS1, KMO, KMT2A, KMT2B, KMT2C, KMT2D, KMT2E, KMT5A, KMT5B, KMT5C, KNCN, KNG1, KNL1, KNOP1, KNSTRN, KNTC1, KPNA1, KPNA2, KPNA3, KPNA4, KPNA5, KPNA6, KPNA7,
KPNB1, KPNB1-DT, KPTN, KRABD1, KRABD2, KRABD3, KRAS, KRCC1, KREMEN2, KRI1, KRIT1, KRR1, KRT10, KRT10-AS1, KRT13, KRT14, KRT15, KRT16, KRT17, KRT18, KRT18P12, KRT18P57, KRT18P62, KRT19, KRT19P2,
KRT19P3, KRT2, KRT223P, KRT23, KRT38, KRT4, KRT42P, KRT5, KRT6B, KRT7, KRT7-AS, KRT75, KRT77, KRT8, KRT80, KRT81, KRT86, KRT87P, KRT8P12, KRT8P46, KRT8P5, KRT8P7, KRTAP13-3, KRTAP19-3, KRTAP2-3,
KRTAP2-4, KRTAP3-1, KRTAP3-2, KRTAP4-6, KRTAP4-7, KRTAP4-9, KRTAP5-14P, KRTAP5-7, KRTAP5-AS1, KRTAP6-1, KRTCAP2, KRTCAP3, KRTDAP, KSR1, KSR2, KTI12, KTN1, KTN1-AS1, KU-MEL-3, KXD1, KY, KYAT1, KYAT3, KYNU, L1CAM,
L1TD1, L2HGDH, L3HYPDH, L3MBTL1, L3MBTL4, LACC1, LACTB, LACTB2, LACTB2-AS1, LAD1, LAMA1, LAMA2, LAMA3, LAMA4, LAMA5, LAMA5-AS1, LAMB1, LAMB2, LAMB3, LAMB4, LAMC1, LAMC2, LAMC3, LAMP1, LAMP3,
LAMTOR1, LAMTOR2, LAMTOR3, LAMTOR4, LAMTOR5, LAMTOR5-AS1, LANCL1, LAP3, LAPTM4A, LARGE1, LARGE2, LARP1, LARP1B, LARP4, LARP7, LARS1, LARS2, LAS1L, LASP1, LAT, LAT2, LATS1, LATS2, LAYN, LBH,
LBHD1, LBP, LBR, LBX1, LBX2, LBX2-AS1, LCA5, LCA5L, LCAT, LCDR, LCE2A, LCEP1, LCLAT1, LCMT1, LCMT1-AS1, LCMT2, LCN2, LCN8, LCOR, LCORL, LCP1, LCP2, LCT-AS1, LCTL, LDAF1,
LDAH, LDB1, LDB2, LDB3, LDC1P, LDHA, LDHB, LDHC, LDLR, LDLRAD3, LDLRAD4, LDLRAP1, LEAP2, LEF1, LEF1-AS1, LEFTY1, LEKR1, LEMD1, LEMD1-DT, LEMD2, LEMD3, LENG8, LENG9, LEO1, LEPR,
LEPROT, LEPROTL1, LETM1, LETM2, LETMD1, LFNG, LGALS1, LGALS2, LGALS3, LGALS3BP, LGALS8, LGALS8-AS1, LGALS9C, LGALSL, LGI1, LGI4, LGMN, LGR4, LGR4-AS1, LGR5, LGR6, LHFPL1, LHFPL2, LHFPL4, LHFPL5,
LHFPL6, LHX1, LHX1-DT, LHX2, LHX3, LHX4, LHX5, LHX6, LHX8, LHX9, LIAS, LIAT1, LIFR, LIFR-AS1, LIG1, LIG3, LIG4, LILRA1, LILRA2, LIMA1, LIMCH1, LIMD1, LIMD2, LIME1, LIMK1,
LIMK2, LIMS1, LIMS1-AS1, LIMS2, LIN28A, LIN28B, LIN37, LIN52, LIN54, LIN7A, LIN7B, LIN7C, LIN9, LINC-PINT, LINC00028, LINC00052, LINC00112, LINC00113, LINC00114, LINC00160, LINC00161, LINC00173, LINC00189, LINC00200, LINC00210,
LINC00216, LINC00229, LINC00237, LINC00240, LINC00242, LINC00254, LINC00261, LINC00316, LINC00323, LINC00336, LINC00339, LINC00347, LINC00365, LINC00391, LINC00426, LINC00445, LINC00460, LINC00463, LINC00466, LINC00467, LINC00471, LINC00472, LINC00473, LINC00479, LINC00484,
LINC00485, LINC00486, LINC00492, LINC00501, LINC00513, LINC00540, LINC00561, LINC00562, LINC00574, LINC00575, LINC00601, LINC00607, LINC00609, LINC00619, LINC00620, LINC00629, LINC00635, LINC00639, LINC00641, LINC00648, LINC00652, LINC00656, LINC00662, LINC00665, LINC00667,
LINC00670, LINC00680, LINC00682, LINC00687, LINC00689, LINC00690, LINC00703, LINC00706, LINC00707, LINC00845, LINC00847, LINC00852, LINC00853, LINC00857, LINC00862, LINC00863, LINC00867, LINC00869, LINC00870, LINC00877, LINC00879, LINC00881, LINC00885, LINC00886, LINC00896,
LINC00898, LINC00901, LINC00910, LINC00921, LINC00922, LINC00933, LINC00934, LINC00939, LINC00940, LINC00941, LINC00957, LINC00958, LINC00964, LINC00967, LINC00972, LINC00973, LINC00974, LINC00989, LINC01010, LINC01011, LINC01013, LINC01016, LINC01029, LINC01036, LINC01038,
LINC01040, LINC01074, LINC01082, LINC01089, LINC01098, LINC01101, LINC01104, LINC01108, LINC01109, LINC01111, LINC01115, LINC01116, LINC01117, LINC01121, LINC01124, LINC01126, LINC01128, LINC01132, LINC01139, LINC01140, LINC01143, LINC01144, LINC01145, LINC01149, LINC01152,
LINC01162, LINC01169, LINC01179, LINC01192, LINC01194, LINC01203, LINC01206, LINC01215, LINC01224, LINC01234, LINC01250, LINC01252, LINC01255, LINC01260, LINC01264, LINC01270, LINC01271, LINC01275, LINC01276, LINC01278, LINC01285, LINC01287, LINC01289, LINC01291, LINC01293,
LINC01300, LINC01303, LINC01304, LINC01305, LINC01315, LINC01322, LINC01332, LINC01339, LINC01348, LINC01350, LINC01359, LINC01363, LINC01366, LINC01392, LINC01393, LINC01398, LINC01399, LINC01402, LINC01409, LINC01410, LINC01411, LINC01414, LINC01426, LINC01429, LINC01431,
LINC01433, LINC01436, LINC01443, LINC01444, LINC01451, LINC01460, LINC01470, LINC01471, LINC01483, LINC01484, LINC01485, LINC01494, LINC01495, LINC01499, LINC01503, LINC01504, LINC01508, LINC01513, LINC01531, LINC01535, LINC01537, LINC01547, LINC01549, LINC01550, LINC01551,
LINC01555, LINC01558, LINC01562, LINC01563, LINC01565, LINC01567, LINC01569, LINC01585, LINC01586, LINC01587, LINC01592, LINC01600, LINC01603, LINC01605, LINC01607, LINC01619, LINC01623, LINC01625, LINC01629, LINC01635, LINC01637, LINC01638, LINC01664, LINC01679, LINC01686,
LINC01696, LINC01700, LINC01703, LINC01716, LINC01721, LINC01728, LINC01730, LINC01732, LINC01745, LINC01750, LINC01761, LINC01762, LINC01767, LINC01775, LINC01776, LINC01778, LINC01779, LINC01780, LINC01781, LINC01806, LINC01820, LINC01823, LINC01825, LINC01829, LINC01833,
LINC01843, LINC01844, LINC01849, LINC01851, LINC01852, LINC01864, LINC01870, LINC01884, LINC01885, LINC01886, LINC01890, LINC01898, LINC01909, LINC01910, LINC01914, LINC01923, LINC01925, LINC01929, LINC01943, LINC01960, LINC01962, LINC01963, LINC01968, LINC01970, LINC01972,
LINC01978, LINC01982, LINC01990, LINC01998, LINC01999, LINC02002, LINC02003, LINC02011, LINC02015, LINC02018, LINC02026, LINC02028, LINC02029, LINC02035, LINC02052, LINC02069, LINC02093, LINC02098, LINC02104, LINC02118, LINC02130, LINC02138, LINC02139, LINC02154, LINC02159,
LINC02166, LINC02168, LINC02172, LINC02192, LINC02202, LINC02205, LINC02217, LINC02223, LINC02226, LINC02236, LINC02241, LINC02243, LINC02247, LINC02261, LINC02265, LINC02266, LINC02268, LINC02272, LINC02274, LINC02280, LINC02282, LINC02288, LINC02289, LINC02292, LINC02303,
LINC02324, LINC02331, LINC02348, LINC02352, LINC02356, LINC02361, LINC02366, LINC02371, LINC02372, LINC02377, LINC02381, LINC02386, LINC02387, LINC02389, LINC02391, LINC02392, LINC02408, LINC02410, LINC02412, LINC02418, LINC02449, LINC02453, LINC02454, LINC02458, LINC02464,
LINC02473, LINC02482, LINC02498, LINC02506, LINC02511, LINC02518, LINC02532, LINC02535, LINC02537, LINC02538, LINC02541, LINC02547, LINC02552, LINC02569, LINC02577, LINC02579, LINC02593, LINC02608, LINC02613, LINC02614, LINC02615, LINC02620, LINC02623, LINC02643, LINC02652,
LINC02658, LINC02674, LINC02683, LINC02684, LINC02703, LINC02706, LINC02709, LINC02716, LINC02719, LINC02723, LINC02724, LINC02728, LINC02731, LINC02733, LINC02735, LINC02739, LINC02742, LINC02749, LINC02751, LINC02761, LINC02762, LINC02772, LINC02774, LINC02777, LINC02790,
LINC02798, LINC02800, LINC02803, LINC02815, LINC02831, LINC02843, LINC02846, LINC02848, LINC02851, LINC02863, LINC02870, LINC02872, LINC02875, LINC02882, LINC02884, LINC02889, LINC02897, LINC02898, LINC02901, LINC02930, LINC02932, LINC02944, LINC02945, LINC02950, LINC02958,
LINC02961, LINC02963, LINC02971, LINC02980, LINC02982, LINC02983, LINC02984, LINC02985, LINC02987, LINC03002, LINC03009, LINC03011, LINC03013, LINC03017, LINC03019, LINC03021, LINC03023, LINC03033, LINC03040, LINC03041, LINC03050, LINC03051, LINC03052, LINC03064, LINC03099,
LINC03100, LINC03122, LINC03125, LINC03126, LINC03135, LINC03140, LINC03143, LINC03146, LINC03152, LINC03235, LINGO1, LINGO1-AS2, LINGO3, LINS1, LIPA, LIPE, LIPH, LIPT1, LIPT2, LIPT2-AS1, LITAF, LITATS1, LIX1, LIX1L, LIX1L-AS1,
LLGL1, LLGL2, LLPH, LLPH-DT, LMAN1, LMAN1L, LMAN2, LMAN2L, LMBR1, LMBR1L, LMBRD1, LMBRD2, LMCD1, LMF1, LMF2, LMLN, LMNA, LMNB1, LMNB1-DT, LMNB2, LMNTD1, LMNTD2, LMO1, LMO2, LMO3,
LMO4, LMO7, LMO7-AS1, LMOD1, LMTK1, LMX1B, LMX1B-DT, LNC-LBCS, LNCATV, LNCBRM, LNCMB1, LNCMB2, LNCOC1, LNCOG, LNCTAM34A, LNP1, LNPEP, LNPK, LNX1, LNX1-AS1, LNX1-AS2, LNX2, LOC100128293, LOC100128362, LOC100128770,
LOC100129344, LOC100129434, LOC100129554, LOC100129589, LOC100130357, LOC100130801, LOC100131080, LOC100131496, LOC100132659, LOC100271832, LOC100287148, LOC100287290, LOC100287808, LOC100288416, LOC100288637, LOC100289230, LOC100419046, LOC100419293, LOC100419318, LOC100419553, LOC100419562, LOC100419572, LOC100419928, LOC100420385, LOC100420845,
LOC100420879, LOC100421259, LOC100421273, LOC100421347, LOC100421674, LOC100422399, LOC100422497, LOC100422549, LOC100422687, LOC100505774, LOC100505942, LOC100505985, LOC100506235, LOC100506474, LOC100507053, LOC100507250, LOC100507562, LOC100533631, LOC100533667, LOC100631243, LOC100652758, LOC100996437, LOC100996660, LOC101926907, LOC101926908,
LOC101926948, LOC101926964, LOC101927018, LOC101927131, LOC101927143, LOC101927253, LOC101927259, LOC101927269, LOC101927344, LOC101927377, LOC101927413, LOC101927468, LOC101927495, LOC101927557, LOC101927588, LOC101927608, LOC101927609, LOC101927661, LOC101927687, LOC101927702, LOC101927708, LOC101927769, LOC101927793, LOC101927825, LOC101927839,
LOC101927845, LOC101927993, LOC101928008, LOC101928053, LOC101928093, LOC101928188, LOC101928295, LOC101928417, LOC101928446, LOC101928450, LOC101928557, LOC101928565, LOC101928618, LOC101928708, LOC101928782, LOC101928881, LOC101928893, LOC101928894, LOC101928924, LOC101928994, LOC101929106, LOC101929268, LOC101929269, LOC101929270, LOC101929408,
LOC101929460, LOC101929470, LOC101929494, LOC101929538, LOC101929566, LOC101929609, LOC101929657, LOC101929698, LOC101930276, LOC102546299, LOC102723305, LOC102723324, LOC102723413, LOC102723536, LOC102723544, LOC102723690, LOC102723834, LOC102723971, LOC102724087, LOC102724479, LOC102724637, LOC102724877, LOC105274304, LOC105369147, LOC105369167,
LOC105369187, LOC105369558, LOC105369728, LOC105369885, LOC105369908, LOC105370024, LOC105370047, LOC105370061, LOC105370103, LOC105370185, LOC105370532, LOC105370645, LOC105370777, LOC105370792, LOC105370802, LOC105370921, LOC105370941, LOC105370947, LOC105371062, LOC105371083, LOC105371129, LOC105371240, LOC105371430, LOC105371574, LOC105371597,
LOC105371773, LOC105371856, LOC105371899, LOC105371956, LOC105372143, LOC105372165, LOC105372253, LOC105372295, LOC105372430, LOC105372441, LOC105372480, LOC105372703, LOC105372705, LOC105372710, LOC105372738, LOC105372753, LOC105372988, LOC105373220, LOC105373346, LOC105373352, LOC105373418, LOC105373440, LOC105373496, LOC105373643, LOC105373888,
LOC105373974, LOC105374171, LOC105374308, LOC105374593, LOC105374655, LOC105374780, LOC105375070, LOC105375341, LOC105375483, LOC105375523, LOC105375635, LOC105375638, LOC105375743, LOC105375875, LOC105375992, LOC105376060, LOC105376174, LOC105376429, LOC105376588, LOC105376713, LOC105376805, LOC105377134, LOC105377155, LOC105377329, LOC105377543,
LOC105378305, LOC105378464, LOC105378482, LOC105379109, LOC105379311, LOC105379327, LOC105379340, LOC107984010, LOC107984195, LOC107984399, LOC107984643, LOC107984851, LOC107984948, LOC107984970, LOC107985020, LOC107985532, LOC107986163, LOC107986178, LOC107986277, LOC107986281, LOC107986453, LOC107986837, LOC107986951, LOC112268136, LOC112268270,
LOC112268411, LOC115308161, LOC122455340, LOC122526780, LOC124900179, LOC124900192, LOC124900193, LOC124900198, LOC124900209, LOC124900212, LOC124900217, LOC124900228, LOC124900229, LOC124900237, LOC124900246, LOC124900256, LOC124900267, LOC124900270, LOC124900275, LOC124900316, LOC124900322, LOC124900339, LOC124900364, LOC124900367, LOC124900370,
LOC124900372, LOC124900375, LOC124900377, LOC124900399, LOC124900409, LOC124900414, LOC124900421, LOC124900431, LOC124900436, LOC124900460, LOC124900473, LOC124900476, LOC124900529, LOC124900530, LOC124900533, LOC124900535, LOC124900557, LOC124900562, LOC124900637, LOC124900824, LOC124900886, LOC124901122, LOC124901355, LOC124901405, LOC124901409,
LOC124901449, LOC124901528, LOC124901582, LOC124901990, LOC124902062, LOC124902108, LOC124902280, LOC124902453, LOC124902479, LOC124902629, LOC124902709, LOC124902727, LOC124902769, LOC124902826, LOC124902847, LOC124902860, LOC124902888, LOC124902923, LOC124902964, LOC124902995, LOC124903031, LOC124903037, LOC124903372, LOC124903398, LOC124903420,
LOC124903523, LOC124903567, LOC124903629, LOC124903667, LOC124903670, LOC124903852, LOC124903931, LOC124903956, LOC124904039, LOC124904048, LOC124904114, LOC124904154, LOC124904242, LOC124904411, LOC124904478, LOC124904522, LOC124904546, LOC124904582, LOC124904613, LOC124904631, LOC124904634, LOC124904669, LOC124904686, LOC124904695, LOC124904701,
LOC124904769, LOC124904795, LOC124904890, LOC124904917, LOC124904986, LOC124905013, LOC124905119, LOC124905134, LOC124905166, LOC124905258, LOC124905349, LOC124906140, LOC124906194, LOC124906195, LOC124906209, LOC124906346, LOC124906348, LOC124906377, LOC124906380, LOC124906712, LOC124906892, LOC124907725, LOC124907880, LOC124907890, LOC124909376,
LOC124909383, LOC127814295, LOC158434, LOC283038, LOC283299, LOC284788, LOC317727, LOC375196, LOC388282, LOC389602, LOC390332, LOC400622, LOC644169, LOC646012, LOC646548, LOC730098, LOC730668, LOC93429, LOC93463, LOH12CR2, LOLI1, LONP1, LONP2, LONRF1, LONRF3,
LOX, LOXHD1, LOXL1, LOXL1-AS1, LOXL2, LOXL3, LPAR1, LPAR2, LPAR3, LPAR4, LPAR6, LPCAT1, LPCAT2, LPCAT3, LPCAT4, LPGAT1, LPGAT1-AS1, LPIN1, LPIN2, LPIN3, LPP, LPP-AS2, LPXN, LRAT, LRATD1
